Relations of Homo sapiens LECT2 in MSigDB transcription factor motif sets, through Pathway Commons

LECT2 has its expression controlled by GATA6; HNF1A; SPI1.